# COG complex

Organism: Candida dubliniensis CD36
Source: Gene Ontology annotations
Aspect: cellular component
Evidence codes: IEA electronic annotation

A multisubunit tethering complex of the CATCHR family (complexes associated with tethering containing helical rods) that has a role in tethering vesicles to the Golgi prior to fusion. Composed of 8 subunits COG1-8.

Genes annotated directly (1):
- CD36_07300 (uncharacterized protein): part of, IEA

Identifier: GO:0017119
Synonyms: conserved oligomeric Golgi complex; Golgi transport complex
Parent terms: is a vesicle tethering complex; part of Golgi apparatus
